intracellular membrane-bounded organelle
Caenorhabditis elegans, Gene Ontology annotations

Organized structure of distinctive morphology and function, bounded by a single or double lipid bilayer membrane and occurring within the cell. Includes the nucleus, mitochondria, plastids, vacuoles, and vesicles. Excludes the plasma membrane.

Identifier: GO:0043231
Synonyms: intracellular membrane-enclosed organelle
Parent terms: is a membrane-bounded organelle; is a intracellular organelle
Child terms with annotated genes: nucleus (3027); mitochondrion (819); vacuole (240); endoplasmic reticulum (630); endoplasmic reticulum-Golgi intermediate compartment (30); Golgi apparatus (378); cis-Golgi network (9); microbody (98); intracellular vesicle (428); omegasome (1)
Aspect: cellular component
Further genes annotated only to more specific terms: 5120
Evidence codes: IDA direct assay

Genes annotated directly (8):
- acs-20 (long-chain-fatty-acid--CoA ligase): located in, IDA PMID:20111596
- casy-1 (Calsyntenin C-terminal domain-containing protein;Secreted calsyntenin-1): located in, IDA PMID:18381821
- cyp-33E2 (CYtochrome P450 family): located in, IDA PMID:21309752
- egl-1 (Programmed cell death activator egl-1): located in, IDA PMID:9837929
- odr-4 (Odorant response abnormal protein 4): located in, IDA (part of axon; part of dendrite; part of neuronal cell body) PMID:9590179
- rgef-1 (Ras guanyl-releasing protein 3): located in, IDA PMID:21482356
- ric-3 (Resistance to inhibitors of cholinesterase protein 3): located in, IDA PMID:11867529
- spe-4 (Presenilin spe-4): located in, IDA PMID:9819355
